PDS5A
Homo sapiens, Harmonizome dataset Pathway Commons Protein-Protein Interactions

PDS5 cohesin associated factor A. The protein encoded by this gene binds to the cohesin complex and associates with chromatin through most of the cell cycle. The encoded protein may play a role in regulating sister chromatid cohesion during mitosis. Two transcript variants encoding different isoforms have been found for this gene. [provided by RefSeq, May 2010] (NCBI Entrez Gene Database, 23244)

Link: http://www.ncbi.nlm.nih.gov/gene/23244
Set type: interacting protein
Association: protein-protein associations from low-throughput or high-throughput protein-protein interaction data
Measurement: association by data aggregation

Genes (882):
ABI1, ABR, ACADVL, ACAP2, ACBD5, ACOT11, ACP1, ACSF2, ACSL3, ACSL5, ACTB, ACTN4, ADAM10, ADAP1, ADD1, ADD3, ADRM1, AGK, AGPS, AHNAK, AIDA, AIP, AKT1, AKT1S1, AKTIP,
ALDH1B1, ALDH3A2, ANAPC7, ANKFY1, ANKRD11, ANXA1, ANXA11, ANXA2, ANXA3, ANXA4, ANXA5, ANXA6, ANXA7, ANXA9, AP1B1, AP1G1, AP1M2, AP1S1, AP2A1, AP2A2, AP2B1, AP2M1, AP3B1, AP3D1, AP3M1,
AP3S1, APPL2, ARAF, ARAP1, ARAP3, ARCN1, ARF1, ARF3, ARF4, ARF5, ARF6, ARFGEF1, ARFGEF2, ARFRP1, ARHGAP1, ARHGAP17, ARHGAP18, ARHGAP35, ARHGAP8, ARHGEF1, ARHGEF10L, ARHGEF2, ARHGEF26, ARL1, ARL15,
ARL2, ARL5A, ARL6IP1, ARL8A, ARL8B, ASAH1, ASPSCR1, ATG3, ATG5, ATG7, ATM, ATP1A1, ATP6V0C, ATP6V0D1, ATP6V1A, ATP6V1B2, ATP6V1C1, ATP6V1C2, ATP6V1D, ATP6V1E1, ATP6V1G1, ATP6V1H, ATR, B3GAT3, BAG6,
BAIAP2, BAZ1A, BAZ1B, BCAP29, BCAP31, BCCIP, BET1, BIN1, BLOC1S1, BLOC1S2, BLOC1S4, BLOC1S5, BLOC1S6, BNIP1, BRF2, BZW1, BZW2, C1QBP, CAB39, CACYBP, CADPS2, CALM1, CALR, CANX, CAPZA1,
CAPZB, CASK, CCDC47, CCDC50, CCNB1, CCNB2, CCND1, CD9, CDC23, CDC42, CDC42BPB, CDC42BPG, CDC42SE2, CDC5L, CDCA5, CDH1, CDIPT, CDK1, CDK11A, CDK4, CDK5, CENPV, CFL1, CHD3, CHD4,
CHEK1, CHMP1A, CHMP1B, CHMP2A, CHMP4B, CHMP5, CHMP6, CHP1, CIB1, CISD2, CKAP5, CLASP2, CLCN7, CLIC1, CLN5, CLPB, CLTA, CLTC, CLU, CNN2, CNOT9, CNPY3, COG3, COG4, COG5,
COMMD3, COPA, COPB1, COPB2, COPE, COPG1, COPZ1, CPLX1, CPNE1, CPNE3, CPT1A, CSE1L, CSNK1A1, CSNK1D, CSNK2A2, CSNK2B, CTNNB1, CTNND1, CTSA, CUL3, CUX1, CYFIP1, CYTH1, CYTH2, CYTH3,
DCTN2, DCTN3, DDX21, DGKK, DGKQ, DIAPH1, DIDO1, DNM1L, DNM2, DNMBP, DOCK1, DOCK5, DOCK6, DOP1B, DRG1, DST, DSTN, DTNBP1, DTYMK, DUSP23, DUSP3, DYNC1H1, DYNC1I2, DYNC1LI1, DYNC1LI2,
DYNLL1, DYNLRB1, ECPAS, ECSIT, EDC4, EED, EGFR, EHD1, EHD4, EIF2B1, EIF2B2, EIF2B3, EIF2B4, EIF2B5, EIF2D, EIF5A, ELMO3, EPB41L2, EPB41L5, EPCAM, EPHA2, EPHB2, EPS8, EPS8L2, EPS8L3,
ERAP1, ERBB3, ERBIN, ERGIC1, ERGIC2, ERGIC3, ERLIN1, ERLIN2, ESCO1, ESCO2, ESPL1, ESYT1, ETHE1, EXOC1, EXOC2, EXOC3, EXOC4, EXOC5, EXOC6, EXOC7, EXOC8, EXPH5, EZH2, FANCI, FAR2,
FASN, FDFT1, FERMT1, FGD3, FGD4, FIG4, FLII, FLNB, FLOT1, FNBP1L, FNTA, FRMPD3, FUS, G3BP1, G6PD, GAA, GADD45GIP1, GALC, GAPDH, GAPVD1, GBA1, GBF1, GCN1, GDI2, GIGYF2,
GLYR1, GM2A, GNA11, GNAI1, GNAI2, GNAI3, GNAQ, GNAS, GNB1, GNPAT, GOLGA7, GOLIM4, GOLPH3, GOLPH3L, GOLT1B, GOPC, GOSR1, GOSR2, GPRC5A, GRB2, GRIPAP1, GRTP1, GSK3B, GSTK1, GTPBP1,
HADHA, HADHB, HAUS1, HAUS3, HAX1, HCFC1, HDAC8, HECTD3, HGS, HIP1, HIP1R, HLA-A, HLA-B, HLA-C, HLA-H, HMGA1, HOOK1, HOOK2, HSD17B4, HSDL2, HSPA1B, HTT, ILK, ILKAP, IPCEF1,
IQGAP1, IQGAP2, IQGAP3, IRAK1, IRAK2, IRAK4, IRF9, IST1, ITGA6, ITGB1, ITGB4, ITPK1, JAK1, KHDRBS1, KIF11, KIF1A, KIF20B, KIF2A, KIF4A, KIF5B, KIFC1, KLC1, KLC2, KLC4, KNTC1,
KPNB1, KRAS, LAMP1, LAMP2, LAMTOR3, LANCL1, LBR, LDHA, LEMD3, LGALS3, LGALS4, LGMN, LGR5, LIN7C, LLGL2, LMO7, LRBA, LRCH4, LRP10, LRPPRC, LRRC59, LSG1, LTN1, LYN, MAD2L1,
MAP1S, MAP2K2, MAP2K3, MAP2K4, MAPK1, MAPK13, MAPK14, MAPK3, MAPK7, MAPK8, MAPK8IP3, MAPKAPK2, MAPKAPK3, MAPRE1, MARCKSL1, MARK2, MAVS, MCM2, MISP, MOB1B, MON2, MOSPD2, MTOR, MVB12A, MVP,
MX1, MYC, MYH14, MYH9, MYO18A, MYO1E, MYO6, MYO7B, MYOF, NAA15, NAAA, NACA, NACA4P, NAGLU, NAPA, NAPG, NCAPG, NCSTN, NEDD1, NEK6, NEK9, NEU1, NF1, NF2, NIBAN2,
NIPSNAP1, NIPSNAP2, NKIRAS2, NOTCH1, NRAS, NRBP1, NSD2, NSDHL, NSF, NSMCE2, NSMCE3, NTPCR, NUDC, NUDT4, NUMA1, NUP50, OAS3, OSBP, OSBPL10, OSBPL11, OSBPL3, OSBPL8, OXSR1, PACSIN2, PCTP,
PCYOX1, PDCD4, PDCD6, PDCD6IP, PDS5B, PDZD8, PFKL, PFKP, PGAM1, PGAM5, PHB1, PHB2, PHGDH, PHLDA2, PHLDA3, PHLDB1, PICK1, PIGS, PIK3C2B, PIK3R1, PIK3R4, PIN1, PITPNA, PITPNB, PITPNM1,
PKM, PKN2, PLA2G4A, PLA2G4B, PLEC, PLEK2, PLEKHA1, PLEKHA2, PLEKHA5, PLEKHA7, PLEKHF2, PLEKHG3, PLEKHH1, PLIN3, PLK1, PLLP, PLS1, PMF1, POTEE, PPM1A, PPM1B, PPP1CA, PPP1CB, PPP1R12A, PPP1R7,
PPP1R9B, PPP2CA, PPP2R1B, PPP2R2A, PPP4R3A, PPP5C, PPT1, PRAF2, PRKAA1, PRKAB1, PRKAG1, PRKAR2A, PRKCD, PRKDC, PSAP, PSEN1, PTGES2, PTK2, PTK2B, PTMS, PTP4A1, PTP4A3, PTPN1, PTPN6, PTPN9,
RAB10, RAB11A, RAB11B, RAB13, RAB14, RAB17, RAB18, RAB19, RAB1A, RAB1B, RAB20, RAB21, RAB23, RAB25, RAB2A, RAB33B, RAB35, RAB3GAP1, RAB3GAP2, RAB43, RAB5A, RAB5B, RAB5C, RAB6A, RAB7A,
RAB8A, RAB9A, RABAC1, RABEP1, RABL2A, RABL3, RABL6, RAC1, RAC2, RACGAP1, RACK1, RAD21, RALA, RALB, RAN, RANBP1, RANBP17, RANGAP1, RAP1A, RAP1GDS1, RAP2B, RAPGEF4, RASL11A, RB1, RBX1,
REPS1, RHEB, RHOA, RHOF, RHOG, RHOT1, RHOT2, RIC8A, RIF1, RIGI, RIMS1, RIN1, RINT1, RIPK2, RMND1, ROCK1, RPA1, RPA2, RPA3, RPN1, RPN2, RPS6KA1, RPS6KA3, RPS6KA4, RPS6KA5,
RPTOR, RRAS, RRAS2, RSF1, RSU1, RTN3, RUFY1, SACM1L, SAMHD1, SAR1A, SARNP, SCAMP1, SCAMP2, SCAMP3, SCAMP4, SCARB2, SCCPDH, SCFD1, SCFD2, SCP2, SCYL1, SDF4, SEC22B, SEC23A, SEC31A,
SEC61A1, SEC61B, SEC61G, SEL1L, SELENBP1, SEPTIN10, SEPTIN11, SEPTIN14, SEPTIN2, SEPTIN7, SEPTIN8, SEPTIN9, SERBP1, SERPINB12, SFT2D2, SFT2D3, SFXN1, SGK3, SGO1, SGPL1, SH2D3A, SH3BP1, SH3GL2, SH3GLB1, SH3GLB2,
SHB, SHD, SIGMAR1, SIRT7, SKP1, SLC25A1, SLC25A24, SLC25A3, SLC25A33, SLC25A5, SLC30A9, SMAD2, SMAD4, SMC1A, SMC2, SMC3, SMC4, SNAP23, SNAP29, SNAPIN, SNF8, SNPH, SNRNP200, SNTB2, SNX1,
SNX12, SNX13, SNX14, SNX15, SNX17, SNX2, SNX27, SNX3, SNX4, SNX5, SNX6, SNX7, SNX8, SNX9, SPC25, SPECC1, SPECC1L, SPTAN1, SPTBN1, SQOR, SRP54, SRP72, SRP9, SRPK1, SRRM1,
SSRP1, STAG1, STAG2, STAM, STAMBPL1, STARD10, STARD5, STARD7, STAT1, STAT3, STAT5A, STAT5B, STAT6, STEAP3, STK38, STK39, STOML2, STX12, STX16, STX17, STX18, STX3, STX4, STX5, STX7,
STXBP2, STXBP3, STXBP5, SUMO2, SWAP70, SYK, SYNE2, SYNJ2BP, TAB2, TAGLN2, TAOK1, TAOK3, TAP1, TAP2, TBC1D1, TBC1D10B, TBC1D15, TBC1D17, TBC1D4, TBC1D9B, TEC, TELO2, TFRC, TGFBRAP1, TIRAP,
TJP1, TJP2, TLN1, TLN2, TLR4, TM9SF1, TMED1, TMED10, TMEM109, TMEM33, TMOD2, TMOD3, TNFAIP8, TNK1, TOM1, TP53BP2, TPD52, TPD52L2, TPM3, TPX2, TRAF2, TRAF6, TRAPPC3, TRAPPC4, TRAPPC5,
TRIM24, TRIM28, TRRAP, TSC1, TSG101, TSPAN8, TTC19, TTC39B, TTI1, TUBGCP2, TXLNA, TXLNG, UBC, UBE2N, UBE4A, UBR1, UBR2, UCHL3, UCK2, UHRF1, ULK3, UNC93B1, URGCP, USE1, USH1C,
USO1, USP8, USP9X, VAC14, VAMP3, VAMP7, VAMP8, VAPA, VAPB, VASP, VAV2, VIPAS39, VPS11, VPS16, VPS18, VPS25, VPS26A, VPS28, VPS29, VPS33A, VPS33B, VPS35, VPS36, VPS37B, VPS39,
VPS45, VPS4A, VPS4B, VPS51, VPS52, VRK1, VSNL1, VTA1, VTI1A, WAPL, WASF2, WASH2P, WASHC2A, WASHC4, WASHC5, WASL, WDFY1, WDFY3, WFDC5, WLS, XPO1, XPO4, XPO7, XPOT, YIF1A,
YKT6, ZC3H15, ZFPL1, ZFYVE1, ZW10, ZWILCH, ZWINT
